GO term: chloroplast stroma (part 1 of 2)
Species: Arabidopsis thaliana
Database: Gene Ontology annotations
Description: The space enclosed by the double membrane of a chloroplast but excluding the thylakoid space. It contains DNA, ribosomes and some temporary products of photosynthesis.
Identifier: GO:0009570
Parent terms: is a plastid stroma; part of chloroplast
Child terms with annotated genes: chloroplast stromal thylakoid (12); chloroplastic endopeptidase Clp complex (9); plastoglobule (64); chloroplast nucleoid (60); chloroplast ribosome (2)
Aspect: cellular component
Evidence codes: HDA high-throughput direct assay; IBA biological aspect of ancestor; IDA direct assay; IEA electronic annotation; ISS sequence or structural similarity; TAS traceable author statement

Genes annotated directly (627):
- 2-Cys Prx B: located in, HDA PMID:16207701; HDA PMID:18633119; HDA PMID:20061580
- AAE3: located in, HDA PMID:20061580
- AAT: located in, HDA PMID:20061580
- ABCI7: located in, HDA PMID:20061580
- ABCI8: located in, HDA PMID:20061580
- ACA1: located in, IDA PMID:16284624; IEA
- ACD2 (accelerated cell death 2 (ACD2)): located in, HDA PMID:16207701; HDA PMID:20061580; IEA
- ACHT1: located in, IDA PMID:19109414; IDA PMID:19259774; IEA
- ACHT4: located in, IDA PMID:19109414
- ACO3 (aconitase 3): located in, HDA PMID:20061580
- ACP3: located in, HDA PMID:20061580
- ACP4: located in, HDA PMID:18633119; HDA PMID:20061580
- ACR11: located in, HDA PMID:16207701; HDA PMID:18633119; HDA PMID:20061580
- ACR12: located in, HDA PMID:18633119; HDA PMID:20061580
- ACS: located in, HDA PMID:16207701; HDA PMID:20061580
- ACT11: located in, HDA PMID:20061580
- ACT12: located in, HDA PMID:20061580
- ACT7: located in, HDA PMID:20061580
- ACT8: located in, HDA PMID:20061580
- ADCL: located in, HDA PMID:20061580
- ADG1: located in, HDA PMID:16207701; HDA PMID:18633119; HDA PMID:20061580
- ADK: located in, IDA PMID:15618410; IEA
- ADSS: located in, HDA PMID:16207701; HDA PMID:18633119; HDA PMID:20061580
- AGD2: located in, HDA PMID:16207701; IDA PMID:16361515; HDA PMID:18633119; HDA PMID:20061580
- AGT: located in, HDA PMID:18633119; HDA PMID:20061580
- AGY1: located in, HDA PMID:18633119; HDA PMID:20061580; IEA
- AK-HSDH I: located in, HDA PMID:18633119; HDA PMID:20061580
- AK-HSDH II: located in, HDA PMID:20061580
- AK-LYS1: located in, HDA PMID:20061580
- ALB1: located in, HDA PMID:20061580
- ALDH5F1: located in, HDA PMID:20061580
- AMK2: located in, HDA PMID:16207701; HDA PMID:18633119; HDA PMID:20061580; IEA
- AMY3: located in, HDA PMID:18633119; HDA PMID:20061580
- ANNAT1 (annexin 1): located in, HDA PMID:16207701
- AOAT2: located in, HDA PMID:18633119
- AOC2: located in, HDA PMID:18633119; HDA PMID:20061580
- AOR (Oxidoreductase, zinc-binding dehydrogenase family protein): located in, HDA PMID:16207701; HDA PMID:18633119; HDA PMID:20061580
- APL1 (ADP glucose pyrophosphorylase large subunit 1): located in, HDA PMID:16207701; HDA PMID:18633119; HDA PMID:20061580
- APR1: located in, IDA PMID:19259774
- APR2: located in, IDA PMID:19259774
- APS1 (ATP sulfurylase 1): located in, HDA PMID:16207701; HDA PMID:18633119; HDA PMID:20061580; IEA
- APS2: located in, HDA PMID:20061580
- APS4: located in, HDA PMID:20061580; IEA
- APT1: located in, HDA PMID:20061580
- APX1: located in, HDA PMID:16207701
- ARC3: located in, IDA PMID:17304239; IEA
- ARGAH2: located in, IDA PMID:28716421
- ASA1: located in, HDA PMID:20061580
- ASE1: located in, IDA PMID:15266056; IEA
- ASE2: located in, IDA PMID:15266056; HDA PMID:20061580; IEA
- ASP5: located in, HDA PMID:16207701; HDA PMID:18633119; HDA PMID:20061580
- AT-HF: located in, HDA PMID:20061580
- AT-IE: located in, HDA PMID:20061580
- AT1G01080: located in, HDA PMID:18633119; HDA PMID:20061580
- AT1G04420: located in, HDA PMID:16207701; HDA PMID:18633119; HDA PMID:20061580
- AT1G07700: located in, HDA PMID:18633119
- AT1G09130: located in, IDA PMID:11278690; HDA PMID:16207701; HDA PMID:18633119; HDA PMID:20061580; 1 more
- AT1G09390: located in, HDA PMID:16207701
- AT1G11860: located in, HDA PMID:20061580
- AT1G12230 (Aldolase superfamily protein): located in, HDA PMID:20061580
- AT1G13930: located in, HDA PMID:16207701; HDA PMID:18633119
- AT1G14810: located in, HDA PMID:18633119; HDA PMID:20061580
- AT1G15140: located in, HDA PMID:16207701; HDA PMID:18633119; HDA PMID:20061580; IDA PMID:28833218
- AT1G15730: located in, HDA PMID:20061580
- AT1G16080: located in, HDA PMID:18633119; HDA PMID:20061580
- AT1G17160: located in, HDA PMID:16207701
- AT1G19740: located in, HDA PMID:20061580
- AT1G21440: located in, HDA PMID:16207701; HDA PMID:18633119; HDA PMID:20061580
- AT1G23180: located in, HDA PMID:20061580
- AT1G24360: located in, HDA PMID:18633119; HDA PMID:20061580
- AT1G32160: located in, HDA PMID:20061580
- AT1G35420: located in, HDA PMID:16207701
- AT1G36280: located in, HDA PMID:20061580
- AT1G36320: located in, IDA PMID:35222475
- AT1G36390: located in, HDA PMID:16207701; HDA PMID:20061580; IDA PMID:30927692
- AT1G42430: located in, IDA PMID:27207856; IDA PMID:29681129; IDA PMID:34367195; IEA
- AT1G45230: located in, IDA PMID:41775228
- AT1G52510: located in, HDA PMID:20061580
- AT1G56050: located in, HDA PMID:16207701; HDA PMID:18633119; HDA PMID:20061580
- AT1G56190: located in, HDA PMID:16207701; HDA PMID:18633119; HDA PMID:20061580
- AT1G56500 (haloacid dehalogenase-like hydrolase family protein): located in, HDA PMID:16207701; HDA PMID:18633119; HDA PMID:20061580
- AT1G62780: located in, HDA PMID:16207701; HDA PMID:18633119; HDA PMID:20061580
- AT1G63610: located in, HDA PMID:20061580
- AT1G63770: located in, HDA PMID:16207701; HDA PMID:18633119; HDA PMID:20061580
- AT1G64190: located in, HDA PMID:20061580
- AT1G66430: located in, HDA PMID:16207701; HDA PMID:18633119; HDA PMID:20061580
- AT1G67280: located in, HDA PMID:16207701; HDA PMID:18633119; HDA PMID:20061580; IEA
- AT1G70570: located in, HDA PMID:20061580
- AT1G70820: located in, HDA PMID:20061580
- AT1G77060: located in, HDA PMID:16207701; HDA PMID:20061580
- AT1G77090: located in, HDA PMID:18633119
- AT1G80380: located in, HDA PMID:18633119; HDA PMID:20061580
- AT2G01210: located in, HDA PMID:18633119
- AT2G04400: located in, HDA PMID:20061580
- AT2G04700: located in, HDA PMID:20061580
- AT2G17630 (Pyridoxal phosphate (PLP)-dependent transferases superfamily protein): located in, HDA PMID:20061580
- AT2G19940: located in, HDA PMID:18633119; HDA PMID:20061580
- AT2G20270: located in, HDA PMID:16207701; HDA PMID:20061580
- AT2G21385 (uncharacterized protein): located in, HDA PMID:20061580; IDA PMID:27208269
- AT2G21530: located in, HDA PMID:18633119; HDA PMID:20061580
- AT2G24020: located in, HDA PMID:16207701; HDA PMID:20061580; IDA PMID:28684427; IEA
- AT2G27680: located in, HDA PMID:18633119
- AT2G30695: located in, HDA PMID:18633119; HDA PMID:20061580
- AT2G31670: located in, HDA PMID:16207701; HDA PMID:18633119; HDA PMID:20061580
- AT2G31690: located in, IDA PMID:17259290
- AT2G33180: located in, HDA PMID:16207701
- AT2G34050: located in, IDA PMID:33193469
- AT2G35040 (AICARFT/IMPCHase bienzyme family protein): located in, HDA PMID:16207701; HDA PMID:20061580
- AT2G35410 (RNA-binding (RRM/RBD/RNP motifs) family protein): located in, HDA PMID:18633119; HDA PMID:20061580; IDA PMID:32192026
- AT2G36145: located in, HDA PMID:18633119
- AT2G37020: located in, HDA PMID:20061580
- AT2G37220: located in, HDA PMID:16207701; HDA PMID:18633119; HDA PMID:20061580
- AT2G37500: located in, HDA PMID:20061580
- AT2G37660: located in, HDA PMID:16207701; HDA PMID:18633119; HDA PMID:20061580
- AT2G37690: located in, HDA PMID:20061580
- AT2G41950: located in, HDA PMID:20061580
- AT2G42130: located in, HDA PMID:18633119; HDA PMID:20061580
- AT2G43030: located in, HDA PMID:16207701; HDA PMID:18633119; HDA PMID:20061580
- AT2G43090: is active in, IBA | located in, HDA PMID:16207701; HDA PMID:18633119; HDA PMID:20061580; IDA PMID:20663849; 1 more
- AT2G43560: located in, HDA PMID:20061580
- AT2G43945: located in, HDA PMID:20061580
- AT2G44040: is active in, IBA | located in, HDA PMID:20061580
- AT2G45290: is active in, IDA PMID:24328790 | located in, HDA PMID:18633119; HDA PMID:20061580; IEA
- AT2G45300: located in, HDA PMID:20061580
- AT2G45990: located in, HDA PMID:16207701; HDA PMID:20061580
- AT2G47390: located in, HDA PMID:16207701; HDA PMID:18633119; HDA PMID:20061580; IDA PMID:32663165; 1 more
- AT3G02360: located in, HDA PMID:20061580
- AT3G02630: located in, HDA PMID:16207701; IEA
- AT3G04550 (rubisco accumulation factor-like protein): located in, HDA PMID:18633119; HDA PMID:20061580
- AT3G05350: located in, HDA PMID:16207701; HDA PMID:18633119; HDA PMID:20061580
- AT3G05625: located in, HDA PMID:16207701
- AT3G08740 (elongation factor P (EF-P) family protein): located in, HDA PMID:16207701; HDA PMID:18633119; HDA PMID:20061580
- AT3G10350: located in, HDA PMID:18633119; IDA PMID:28096354; IDA PMID:34021351; IEA
- AT3G11630: located in, HDA PMID:16207701; HDA PMID:18633119; HDA PMID:20061580
- AT3G13120: located in, HDA PMID:20061580
- AT3G14390 (Pyridoxal-dependent decarboxylase family protein): located in, HDA PMID:20061580
- AT3G18680: is active in, IBA | located in, IDA PMID:19037728; IEA
- AT3G19480: is active in, IBA | located in, HDA PMID:20061580; IDA PMID:33779763
- AT3G19990: located in, HDA PMID:18633119
- AT3G20390: located in, HDA PMID:20061580
- AT3G22520: located in, HDA PMID:18633119
- AT3G23700: located in, HDA PMID:18633119; HDA PMID:20061580
- AT3G23940: located in, HDA PMID:16207701; HDA PMID:20061580
- AT3G25660: located in, HDA PMID:16207701; HDA PMID:20061580; IEA
- AT3G29185: located in, IDA PMID:30012777
- AT3G44620: located in, HDA PMID:18633119
- AT3G45450: located in, HDA PMID:20061580
- AT3G46610: located in, IDA PMID:29891689; IEA
- AT3G47650: is active in, IBA | located in, IDA PMID:29217567; IEA
- AT3G48420: located in, HDA PMID:16207701; HDA PMID:18633119; HDA PMID:20061580
- AT3G52960: located in, HDA PMID:16207701; HDA PMID:18633119; HDA PMID:20061580; IEA
- AT3G53580: located in, HDA PMID:20061580
- AT3G54210: located in, HDA PMID:20061580
- AT3G55760: located in, HDA PMID:16207701; HDA PMID:20061580; IDA PMID:27207856; IEA
- AT3G58140: located in, HDA PMID:20061580; IEA
- AT3G58610: located in, HDA PMID:16207701; HDA PMID:18633119; HDA PMID:20061580
- AT3G59870: located in, HDA PMID:20061580
- AT3G60750 (Transketolase): is active in, IDA PMID:24328790 | located in, HDA PMID:16207701; HDA PMID:18633119; HDA PMID:20061580; IEA
- AT4G01310: located in, HDA PMID:16207701; HDA PMID:18633119; HDA PMID:20061580
- AT4G02530: located in, HDA PMID:16207701
- AT4G09040: located in, HDA PMID:18633119; HDA PMID:20061580
- AT4G12060: located in, HDA PMID:16207701; HDA PMID:18633119; HDA PMID:20061580
- AT4G16060: located in, HDA PMID:16207701
- AT4G16155 (dihydrolipoamide dehydrogenase): located in, HDA PMID:20061580; IEA
- AT4G17560: located in, HDA PMID:18633119; HDA PMID:20061580
- AT4G18440: located in, HDA PMID:16207701; HDA PMID:18633119; HDA PMID:20061580
- AT4G18810: located in, HDA PMID:20061580
- AT4G21445: located in, HDA PMID:16207701; IDA PMID:27481895
- AT4G24830 (arginosuccinate synthase family): located in, HDA PMID:18633119; HDA PMID:20061580
- AT4G25370: located in, HDA PMID:16207701; HDA PMID:18633119; HDA PMID:20061580
- AT4G30620: located in, HDA PMID:20061580
- AT4G30825: located in, IDA PMID:31031784
- AT4G30910: located in, HDA PMID:20061580
- AT4G31530: located in, HDA PMID:18633119
- AT4G34090: located in, HDA PMID:16207701; HDA PMID:18633119; HDA PMID:20061580; IDA PMID:25775508; 1 more
- AT4G37920: located in, IDA PMID:35222475
- AT4G39970: located in, HDA PMID:16207701; HDA PMID:18633119; HDA PMID:20061580
- AT5G02240: located in, HDA PMID:20061580
- AT5G04710: located in, HDA PMID:20061580
- AT5G07760: located in, HDA PMID:20061580
- AT5G09820: located in, IDA PMID:26432861; IEA
- AT5G10920: located in, HDA PMID:16207701; HDA PMID:20061580
- AT5G11880: located in, HDA PMID:20061580
- AT5G12040 (Nitrilase/cyanide hydratase and apolipoprotein N-acyltransferase family protein): located in, HDA PMID:20061580
- AT5G13030 (selenoprotein O): located in, HDA PMID:20061580
- AT5G14260 (Rubisco methyltransferase family protein): located in, HDA PMID:20061580
- AT5G14590: located in, HDA PMID:20061580
- AT5G14910: located in, HDA PMID:16207701; HDA PMID:20061580
- AT5G17530: located in, HDA PMID:20061580
- AT5G19540: located in, IDA PMID:29312395
- AT5G24490: located in, HDA PMID:20061580
- AT5G28500: located in, HDA PMID:18633119; HDA PMID:20061580
- AT5G35970: located in, HDA PMID:20061580
- AT5G36790: located in, HDA PMID:16207701; HDA PMID:18633119
- AT5G39790: located in, IDA PMID:25710501; IEA
- AT5G39980 (Tetratricopeptide repeat (TPR)-like superfamily protein): located in, IDA PMID:29053825
- AT5G41670: located in, HDA PMID:20061580
- AT5G42310: located in, IDA PMID:28261232; IEA
- AT5G45170: located in, HDA PMID:18633119; HDA PMID:20061580
- AT5G47190: located in, HDA PMID:18633119; HDA PMID:20061580
- AT5G48220: located in, HDA PMID:16207701; HDA PMID:18633119; HDA PMID:20061580
- AT5G48960: located in, HDA PMID:16207701; HDA PMID:20061580
- AT5G51110: located in, IDA PMID:29396988
- AT5G53490: located in, HDA PMID:16207701; HDA PMID:18633119
- AT5G53850: located in, HDA PMID:18633119
- AT5G55220: located in, HDA PMID:16207701; HDA PMID:20061580
- AT5G58330: is active in, IBA | located in, HDA PMID:16207701; HDA PMID:18633119; HDA PMID:20061580; IDA PMID:24801518
- AT5G63060: is active in, IBA | located in, IDA PMID:32245810
- AT5G64380: located in, HDA PMID:20061580
- AT5G65220: located in, HDA PMID:18633119
- AT5G65620: located in, HDA PMID:16207701; HDA PMID:18633119; HDA PMID:20061580; IEA
- AT5G65840: located in, HDA PMID:18633119
- AT5G66090 (cell wall integrity/stress response component): located in, HDA PMID:16207701
- AT5G66120: located in, HDA PMID:20061580
- AT5G66530: located in, HDA PMID:16207701; HDA PMID:18633119; HDA PMID:20061580
- AT5G66720: located in, HDA PMID:18633119
- ATHM2: located in, HDA PMID:16207701; HDA PMID:18633119; HDA PMID:20061580; IEA
- ATHM3: located in, TAS PMID:19259774; IEA
- ATI1: located in, IDA PMID:25281689
- ATMDAR2: located in, HDA PMID:20061580
- ATMS1: located in, HDA PMID:18633119
- ATP-PRT1: located in, HDA PMID:20061580
- ATP-PRT2: located in, HDA PMID:20061580
- atpB: located in, HDA PMID:16207701; HDA PMID:18633119
- ATS1: is active in, IBA | located in, IDA PMID:16774646; HDA PMID:18633119; HDA PMID:20061580; IEA
- BAM2: located in, HDA PMID:20061580
- BCAT3: located in, HDA PMID:20061580
- BCCP2 (biotin carboxyl carrier protein 2): located in, HDA PMID:20061580
- BPG2: is active in, IBA | located in, IDA PMID:22526496; IDA PMID:27444988; IEA
- c-NAD-MDH1: located in, HDA PMID:16207701; HDA PMID:20061580
- CA1: located in, HDA PMID:16207701; HDA PMID:18633119; HDA PMID:20061580; IEA
- CA2: located in, HDA PMID:16207701; HDA PMID:20061580
- CAC1: located in, HDA PMID:20061580
- CAC2: located in, HDA PMID:16207701; HDA PMID:20061580
- CAC3: located in, HDA PMID:16207701; HDA PMID:18633119
- CARA: located in, HDA PMID:16207701; HDA PMID:18633119; HDA PMID:20061580
- CARAB-AK-LYS: located in, HDA PMID:20061580
- CARB: located in, HDA PMID:16207701; HDA PMID:18633119; HDA PMID:20061580
- CAT3: located in, HDA PMID:18633119
- CBL: located in, HDA PMID:20061580
- CCD7: is active in, IBA | located in, IDA PMID:15268852
- CCD8: located in, IDA PMID:16507088
- CCS: located in, HDA PMID:20061580
- CDF1: located in, IDA PMID:25901327
- CDSP32: is active in, IBA | located in, HDA PMID:18633119; IDA PMID:19259774; HDA PMID:20061580; IEA
- CHL-CPN10: located in, IDA PMID:11402030; HDA PMID:16207701; HDA PMID:20061580; IEA
- CHLI1: is active in, IBA | located in, IDA PMID:11842180; HDA PMID:16207701; HDA PMID:18633119; HDA PMID:20061580; 1 more
- CHLI2: is active in, IBA | located in, IDA PMID:11842180; HDA PMID:20061580; IEA
- cICDH: located in, HDA PMID:20061580
- CLP2: located in, IDA PMID:11278690; HDA PMID:16207701; HDA PMID:18633119; HDA PMID:20061580; 1 more
- CLPB3: located in, HDA PMID:16207701; HDA PMID:18633119; HDA PMID:20061580
- CLPB4: located in, HDA PMID:20061580
- CLPC1: located in, HDA PMID:16207701; HDA PMID:18633119; HDA PMID:20061580; IDA PMID:7580259; 1 more
- clpP: located in, HDA PMID:16207701; HDA PMID:18633119; HDA PMID:20061580; IEA
- CLPP3: located in, IDA PMID:11278690; HDA PMID:16207701; HDA PMID:20061580; IEA
- CLPP4: located in, IDA PMID:11278690; HDA PMID:16207701; HDA PMID:18633119; HDA PMID:20061580; 1 more
- CLPP5 (nuclear encoded CLP protease 5): located in, IDA PMID:11278690; HDA PMID:16207701; HDA PMID:18633119; HDA PMID:20061580; 1 more
- CLPP6: located in, IDA PMID:11278690; HDA PMID:16207701; HDA PMID:18633119; HDA PMID:20061580; 2 more
- CLPR1: located in, IDA PMID:11278690; HDA PMID:16207701; HDA PMID:20061580; IEA
- CLPR4 (CLP protease R subunit 4): located in, IDA PMID:11278690; HDA PMID:16207701; HDA PMID:18633119; HDA PMID:20061580; 1 more
- COR15A: located in, HDA PMID:16207701; IDA PMID:16668917; IDA PMID:17384167; HDA PMID:20061580; 1 more
- COR15B: located in, HDA PMID:16207701; HDA PMID:20061580; IEA
- COS1: located in, HDA PMID:16207701; HDA PMID:20061580
- CP12-1: located in, HDA PMID:20061580; ISS PMID:15533878
- CP12-2: located in, HDA PMID:18633119; ISS PMID:15533878
- CP29: located in, HDA PMID:18633119; HDA PMID:20061580; IDA PMID:23110894
- CP31B: located in, HDA PMID:18633119; HDA PMID:20061580
- CP33: located in, HDA PMID:18633119; HDA PMID:20061580; IDA PMID:27743418
- cpHsc70-1: located in, HDA PMID:16207701; IDA PMID:18192441; HDA PMID:18633119; HDA PMID:20061580; 1 more
- cpHsc70-2: located in, HDA PMID:16207701; HDA PMID:18633119; HDA PMID:20061580; IEA
- CPISCA: is active in, IBA | located in, IDA PMID:15888686; IEA
- CPN20: located in, HDA PMID:16207701; HDA PMID:18633119; HDA PMID:20061580
- CPN60A: located in, HDA PMID:16207701; HDA PMID:18633119; HDA PMID:20061580
- CPN60B: located in, HDA PMID:16207701; HDA PMID:18633119; HDA PMID:20061580; IEA
- Cpn60beta2: located in, HDA PMID:16207701; HDA PMID:18633119; HDA PMID:20061580; IEA
- Cpn60beta3: located in, HDA PMID:16207701; HDA PMID:20061580
- Cpn60beta4: located in, HDA PMID:20061580
- CPSRP54: located in, HDA PMID:20061580; IEA
- CPSUFE: located in, IDA PMID:16455656; HDA PMID:18633119; IEA
- cPT4: is active in, IBA | located in, IDA PMID:28655749
- CR88: is active in, IBA | located in, IDA PMID:12943545; HDA PMID:16207701; HDA PMID:18633119; HDA PMID:20061580; 1 more
- CRB: located in, HDA PMID:16207701; HDA PMID:18633119
- CRR1: is active in, IBA | located in, IDA PMID:17727612; IEA
- CRR41: is active in, IBA | located in, HDA PMID:16207701; HDA PMID:20061580; IDA PMID:22274627; IEA
- CRR42: is active in, IBA | located in, IDA PMID:22274627; IEA
- CRR6: located in, HDA PMID:18633119
- CSD2: located in, HDA PMID:18633119; HDA PMID:20061580
- CSK: located in, IDA PMID:18632566; IEA
- CSP41A: located in, HDA PMID:16207701; HDA PMID:18633119; HDA PMID:20061580
- CSR1 (chlorsulfuron/imidazolinone resistant 1): located in, HDA PMID:20061580
- CT-BMY: located in, IDA PMID:10652124
- CXIP1: located in, HDA PMID:20061580
- CXIP2: located in, HDA PMID:18633119; HDA PMID:20061580
- CYP38: located in, HDA PMID:16207701
- CYP97B3 (cytochrome P450, family 97, subfamily B, polypeptide 3): located in, HDA PMID:16207701
- DEG2: located in, HDA PMID:18633119; HDA PMID:20061580
- DFB: located in, IDA PMID:11752472
- DHAR1: located in, HDA PMID:16207701
- DHAR3: located in, HDA PMID:16207701; HDA PMID:18633119; HDA PMID:20061580; IEA
- DJ1B: located in, HDA PMID:20061580
- DRT112: located in, HDA PMID:18633119
- DUF5: located in, HDA PMID:20061580
- DXR: located in, HDA PMID:18633119; HDA PMID:20061580; IEA
- EDA9: is active in, IBA | located in, HDA PMID:20061580
- EDD1: located in, HDA PMID:16207701; HDA PMID:18633119; HDA PMID:20061580
- emb1027: located in, HDA PMID:20061580
- EMB1030: located in, HDA PMID:18633119; HDA PMID:20061580
- emb1138: is active in, IBA | located in, HDA PMID:16207701; HDA PMID:18633119; HDA PMID:20061580; IDA PMID:23227895; 1 more
- EMB1144: located in, HDA PMID:20061580
- EMB1241: located in, HDA PMID:16207701; HDA PMID:18633119; HDA PMID:20061580; IDA PMID:30927692; 1 more
- EMB1270: located in, IDA PMID:33802303
- emb1473: located in, HDA PMID:16207701; HDA PMID:18633119; HDA PMID:20061580
- EMB2024: located in, HDA PMID:18633119; HDA PMID:20061580
- emb2184: located in, HDA PMID:16207701
- EMB2247: located in, HDA PMID:18633119; HDA PMID:20061580
- EMB2369 (tRNA synthetase class I (I, L, M and V) family protein): located in, HDA PMID:20061580
- emb2394: located in, HDA PMID:16207701; HDA PMID:18633119; HDA PMID:20061580
- EMB25: located in, HDA PMID:18633119
- EMB269: located in, IDA PMID:20408996; IEA
- emb2726: located in, HDA PMID:18633119; HDA PMID:20061580
- EMB2729: is active in, IDA PMID:41872179 | located in, IEA
- EMB2761: located in, HDA PMID:18633119; HDA PMID:20061580
- EMB2768: located in, HDA PMID:20061580
- EMB2799: located in, HDA PMID:18633119; HDA PMID:20061580
- EMB3105: located in, HDA PMID:20061580
- EMB3113: located in, HDA PMID:16207701; HDA PMID:20061580
- EMB3114: located in, IDA PMID:33391315; IEA
- EMB3119: located in, HDA PMID:16207701; HDA PMID:18633119; HDA PMID:20061580
- EMB3120: is active in, IDA PMID:41872179 | located in, IDA PMID:38704787
- EMB3126: located in, HDA PMID:16207701; HDA PMID:18633119; HDA PMID:20061580
- EMB3136: located in, HDA PMID:16207701; HDA PMID:20061580
- EMB3137: located in, HDA PMID:20061580
- EMB3147: located in, HDA PMID:16207701; HDA PMID:18633119; HDA PMID:20061580
- EMB976: located in, IDA PMID:32849743
- ENO1: located in, HDA PMID:20061580
- ERD1: located in, TAS PMID:11299370; HDA PMID:20061580; IEA
- ERS: located in, HDA PMID:20061580
- FAB1: located in, HDA PMID:20061580; IEA
- FAP1: is active in, IBA | located in, IDA PMID:22622584; IEA
- FAP2: is active in, IBA | located in, IDA PMID:22622584; IEA
- FAP3: is active in, IBA | located in, HDA PMID:18633119; HDA PMID:20061580; IDA PMID:22622584; IEA
- FBA1: located in, HDA PMID:16207701; HDA PMID:16414959; HDA PMID:18633119; HDA PMID:20061580; 1 more
- FBA2: located in, HDA PMID:16207701; HDA PMID:16414959; HDA PMID:18633119; HDA PMID:20061580; 1 more
- FD1: is active in, IBA | located in, HDA PMID:18633119
- FED A: is active in, IBA | located in, TAS PMID:2102830
- FER1: located in, HDA PMID:18633119; HDA PMID:20061580
- FER3 (ferritin 3): located in, HDA PMID:20061580
- FER4: located in, HDA PMID:18633119; HDA PMID:20061580
- FIB: located in, HDA PMID:16207701
- FNR1: located in, IDA; HDA PMID:16207701; HDA PMID:18633119; HDA PMID:20061580; 1 more
- FNR2: located in, IDA; HDA PMID:16207701; HDA PMID:18633119; HDA PMID:20061580; 1 more
- FSD1: located in, HDA PMID:16207701; HDA PMID:20061580; IEA
- FTSZ1-1: located in, IDA PMID:11743110; IDA PMID:17725544; HDA PMID:18633119; HDA PMID:20061580; 1 more
- FTSZ2-1: located in, IDA PMID:11743110; HDA PMID:20061580; IEA
- FTSZ2-2: located in, IDA PMID:11743110; HDA PMID:20061580; IEA
